Organism: Homo sapiens
Source: Enrichr library Jensen DISEASES Experimental 2025
Set type: genes associated with a disease
Resource: http://diseases.jensenlab.org/

Genes (9):
- LRRTM3 (leucine rich repeat transmembrane neuronal 3)
- CTNNA3 (catenin alpha 3)
- PSD3 (pleckstrin and Sec7 domain containing 3)
- DHX15 (DEAH-box helicase 15)
- LINGO1 (leucine rich repeat and Ig domain containing 1)
- PPARGC1A (PPARG coactivator 1 alpha)
- CYTL1 (cytokine like 1)
- STK32B (serine/threonine kinase 32B)
- NAT2 (N-acetyltransferase 2)

Set: ESSENTIAL TREMOR
